Organism: Mus musculus
Source: TFLink, small- and large-scale evidence (part 3 of 3)

Targets, continued:
Fcho2, Bap1, Josd2, Dnajc3, Tmem11, Adck2, Zfp54, Mtrf1l, Tsn, Lipa, Zcchc7, Nanp, Trex1, Gab2, Cep76, Mecp2, Gstp1, Morn2, Sema4d, Snx16, Med1, Asb13, Ly6e, Spindoc, Rab30,
C2cd2l, Arfgap2, Dennd5a, Tkt, Ago2, Ndufa3, Sspn, Btbd10, Nat9, Nfil3, Dennd11, Senp6, Tnfrsf1b, Gm5464, Smarcb1, Ppfia1, Ddrgk1, Celf6, Tufm, Ski, Rnf141, Cdk16, Klc1, Eml6, Gcnt1,
Klf3, Tmem203, Zfp36l1, Alkbh6, H3c2, Preb, Ube2g1, Nfkbid, Emc1, Ubap2, Cntd1, Capn15, Kars1, Hagh, Bola3, Ephx1, Sf3a3, Cox16, Ube2r2, Ywhab, Esrp2, Sfrp1, Zw10, Zfp938, Rpl10a,
Elovl6, Matn2, Ago3, Rp2, Uhrf1, Ier2, Mtfr1, Bbs12, Ggps1, Srrd, Efna1, Zfp235, Map3k4, Gm21992, Isl1, Fgfrl1, Plgrkt, Trio, Nipsnap2, Tbc1d4, Zfp408, Ddah1, Eif2ak2, Atp6v1h, Rell2,
Pyroxd1, Gid8, Crk, Eif3d, Gtpbp10, Zhx3, Atp13a2, Mest, Oser1, Pcx, Zfp420, Sec23ip, Eed, Mrpl48, Rft1, Ankzf1, Pi4ka, Zfp606, Ctps2, Rad9a, Dgkq, Ldaf1, Eeig2, Pigc, Chd4,
Efnb1, Bclaf1, Tut7, Stim2, Ndnf, Gm10840, Mettl14, Atp6v0b, Ankrd44, Ppil6, Oga, Hddc2, Zfp708, Ndufb2, Mctp1, Prpf4, Edem1, Slfn8, Lage3, Vps72, Ap4b1, Sema3c, Ptgfrn, Meis1, Lrrc51,
Trpt1, Fbxo22, Sergef, Zfp706, Maoa, Gpalpp1, Limk1, Inpp1, Dyrk1a, Ensa, Rhobtb2, Plcd3, Immt, Gm20422, Sec61a1, H2bc21, S1pr2, Klhl2, Fam20b, Psma5, Man1c1, Dusp22, Aldh9a1, Cdh1, Ipo7,
Vma22, Marchf8, AU041133, Fbxo8, Atp6ap2, Usp9x, Zfp960, Cep128, Tgoln1, Rab2b, Sfxn4, Ier3, Naa38, Aifm1, Atf6b, Flnc, Parp3, Kmt2b, Prkg2, Fam110c, Slc75a1, Eif1, Sestd1, Ccn1, Lpar2,
Ube2i, Prdm9, Man2c1, Rbfa, Nup155, Pomp, Prxl2c, Hectd4, Rbm10, Dnajc13, Pon2, Fubp3, Pcnx1, Acot7, Eif2ak1, Fth1, Prelid1, Spp1, Prnp, Hras, Crim1, Rbm12, Tmem33, Insig2, Slc25a12,
Mettl17, Stil, Psmc3ip, Tatdn1, Gls2, Tceal9, Rasa4, Gm12258, Nsdhl, Txnrd1, Tpp2, Rnf214, Tex264, Stip1, Pcdhgc3, Sra1, Miox, Iftap, Dusp6, Rflnb, Tmem53, Emsy, Bltp1, Cpm, Cep44,
Nphp1, Rbm5, Apbb1, Wdr45b, Uimc1, Golga5, Vgf, Ccndbp1, Dtx2, Ets2, Vamp5, 4933427D14Rik, Fam220a, Dhcr7, Hrob, Fkbp7, Apcdd1, Rad54l2, Plbd2, Pttg1ip, Slx1b, Slc35d2, Maged1, Resf1, Ndufs5,
Tnfrsf22, Ccnc, S100a10, Svil, Rab11fip1, Uevld, Tmem38a, Dipk2a, Sgsm1, Foxc1, Rab1b, Hmgn5, Fzd2, Lsm5, Col18a1, Gpd2, Zkscan1, Gorab, Slc29a1, Gkap1, Khdrbs3, Papola, Hivep2, Herpud2, Letmd1,
Htr1a, Commd3, Hyal3, Btf3, Hdac4, Zcchc10, Tm7sf3, Ahsa2, Atg12, Mta3, Ctsc, Gfus, Huwe1, Dynlrb1, Yme1l1, Armh1, Usp19, Zfand3, Mknk2, Zdhhc16, Rfx7, Cdk4, Cpsf6, Ggact, Eif4ebp2,
Rrp7a, Ptdss2, Cryl1, Itprip, Polr1b, Mzf1, Ranbp1, Snap47, Mnmip1, Slc30a1, Utp18, Pycr2, Actl6b, Asb6, Palld, Large1, Yipf5, Urb1, R3hcc1l, Prkce, Aig1, Akap11, Kat8, Ugp2, Grpel1,
Ccdc126, Vps26a, Ssr4, Capn7, Bcam, Prmt5, Pi4k2a, Chd8, Medag, Palmd, Calm2, Garem1, Puf60, Fancd2, Dctd, Prrg2, Ndufv3, Irak4, Ctnnbip1, Sephs2, Kntc1, Sec22a, Prmt3, Hnrnpf, Strip1,
Arpc2, Dnaaf19, Slc67a2, Tab3, Whamm, Pmvk, Sun1, Hspa13, Qtrt1, Naa60, Snx13, Adar, Dut, Gpx1, Cyp2j6, Cdk9, Enc1, Paqr7, Smarcd2, Coxfa4l3, Sqor, Tmem176b, Srsf3, Otx1, Sacm1l,
H2ac18, Lemd2, Cry2, Flot2, Sgms1, Rest, Tradd, Nol10, Fbxl12, Clp1, Cpeb1, Pias3, Thbs1, Ets1, Lsm8, Gm13283, Chst12, Npc1, Rassf5, Bcl10, Itpk1, Smc2, Alg12, Casp3, Pdcd2,
Pomk, Gm20518, Noazfp, Cep57, Pla2g15, Csnk1g2, Mlh1, 1110004F10Rik, Zfp398, Pkp2, Whr1, Dnph1, Cald1, Tmem143, Gpr19, Exoc6b, Rps8, Tmem161a, Tnc, Nemp1, Sez6, Bbs5, Gsap, Rcl1, Ccdc62,
Cep68, Tiprl, Slc35b2, Fam114a1, Nicol1, Ttc13, Ubox5, Pdia4, Rpl38, Lrr1, Rnf169, Acox3, Tomm34, Depdc7, Arhgap39, Rassf3, Ccdc86, Mllt11, Msantd2, Nup37, Ccnk, Kifc3, Kdm5a, Fbxw4, Cmc2,
Luc7l, Tfam, Bcl9, Dennd4b, Spry2, Nt5c3b, Fancb, Rrn3, Atp6ap1, Wls, Ssx2ip, Rab4a, Cbx1, Tnpo1, Pcif1, Ppp3ca, Atp6v0a1, Rdh14, Rere, Fah, Lamb3, Chmp4c, Sin3b, Actr2, Spry1,
Med12, Fdxr, Hbegf, Fam168a, Snx7, Map4k3, Cenpo, Mrgbp, Rcor1, Gm10717, Zfp568, Atp6v1g2, Atp7b, Gin1, Snca, Mapda, Tfb2m, Bbs1, Epb41l3, Zbtb34, Gbe1, Tnfrsf23, Dscc1, Spast, Det1,
Fuca2, Phldb3, Tbc1d2, Glod4, Cyren, Prps2, Cd63, Efemp2, Rab11fip5, Abhd4, Map1lc3b, Acad9, Sh2d5, Ilf3, Map4k1, Abi2, Wsb2, Nras, Bace1, Gm28042, Myh10, Sgk1, Rps6kb2, Tcaim, Zc3h12a,
Nfu1, Smap2, Mboat1, Hmgcs1, Nkiras1, Ak2, Naga, Ptprg, Rsrc1, R3hdm4, Mief2, Zfp764l1, Tnfaip3, Prmt9, Stk38, Dffb, Ppp2r1a, Ssr2, Ncoa5, Rpl37a, Tbc1d10b, Dip2a, Hnrnpd, Spred2, Rexo2,
Dph3, Mbd6, Cep152, B2m, Zfp609, Rnf215, Osgin1, Entpd1, Anxa11, Lrp6, Slc6a6, Cyb5r1, P3h1, Nf2, Trim45, Dmac1, Supt6, Pcgf6, Slc35e2, Clcn7, Aip, Nup88, Gli3, Zfp266, Atpaf2,
Cgn, Mrpl16, Arl4a, Ifnar1, Gdpgp1, Klhl36, Zkscan5, Api5, Cc2d1b, Ganab, D2hgdh, Blzf1, Timm44, Necap2, Mb21d2, Galr3, Eif3m, Gadd45g, Hmgb1, Actb, Fam53a, Ttll13, Fam234a, Cd9, Igfbp4,
Ggcx, Tmem68, Pxylp1, Fbxo9, Rnft1, Ncbp2as2, Slc30a6, Lbh, Aars2, Rpl21, Hypk, Tmem43, Tpd52l2, Gpsm2, Noc2l, Tmem237, Dnajc28, Dop1a, Tcp1, Gga3, Sdcbp2, Ctsa, Usf1, Cog3, Atp1b2,
Pclo, Mtr, Syndig1l, Tmub2, Pnkp, Ccsap, Sh3tc2, Dpp3, Odf2l, Stx7, Pdgfb, Naa12, Ess2, Sowahc, Slc1a4, Nmt1, Ttk, Asb1, Dnai7, Spns2, Peak1, Senp1, Tmie, Cirsr, Fig4,
Pus10, Tet2, Dnai1, Eif3f, Flii, Dok4, Pfn4, Bnip3l, Csgalnact2, Cuedc1, Zfp30, Mllt10, Stx1a, Trim8, Rnf146, Adgrl1, Tha1, Timm10b, Tmem64, Wdr82, Stk35, 2310057M21Rik, Rell1, Stard3, Oaz1,
Kpnb1, Prmt7, Phlpp2, Akr1e1, Sipa1l3, Nbn, Habp4, Vps36, Hps6, Bcap31, A430033K04Rik, 9430015G10Rik, Rab43, Tcea1, Zfp457, Peds1, Foxp1, Slc22a23, Cep164, Prrx2, Fgd6, Ppt2, Erbin, Zfp148, Uqcrb,
Slc4a3, Wwtr1, Rbm18, Enkur, D17H6S53E, Setd2, Timp1, Prdx3, Eif2s1, Usp15, Tmem86a, Dtd2, Nceh1, Fam13b, Akr1b1, Psma1, Polr1d, B4galt1, Aamdc, Prpf19, Wasf1, Atp5mk, Slc25a33, Ing5, Mapt,
Nsfl1c, Arhgap1, Stn1, Gpbp1, Atp5f1d, B3galnt2, Taf5, Dcaf1, Ppp2ca, Taf12, Zkscan3, Cdkl5, Emc3, Fmnl2, Tmem201, L3hypdh, Anxa2, Clcn2, Ift140, Katnip, Ube2d3, Adam17, Fau, Prdm10, Akap10,
Gtf2a1, Zfp810, Zic3, Plekho1, Cyth3, Mrpl12, Carhsp1, Dennd2c, Zfr2, Sh3bp5, Maea, Ralgapa1, Casp2, Wdr74, Oxr1, Anks1, Dync1li1, Camta1, Zfp655, Crcp, Extl2, Ldhb, Stmn1, Zfp787, Nek8,
Ttc21b, Mtarc2, Pdcd11, B3gat3, Cfl2, Rpn1, Zswim8, Sap30bp, Cmip, Nr1d2, Gmds, Anapc13, Ric8b, Dis3, Abhd12, Hsbp1, Med25, Clns1a, Jak1, Adamts14, Xrra1, Spsb3, H2-K1, Adgra3, Dcaf17,
Xpo5, Secisbp2, Fbxo38, Skap2, Taf1, Ypel1, Mrpl22, Cep97, Asb3, Barhl1, Hist1h2ap, Pdcd10, Dap, Golt1b, Tubb4b, Myg1, Prkci, Pogz, Selenow, Ctsd, Parpbp, Heatr5b, Zfp292, Tpr, Derl1,
Lgmn, Gabbr1, Kpna4, Trim35, Hus1, Otud1, Eya1, Prodh, Mrps26, Mettl16, Hk2, Odad4, Ift22, Snrk, Zdhhc14, Faap100, Tnpo2, Cystm1, Dapp1, H1f1, Tnrc6b, Ddi2, Mcm8, Zfp523, Tsc22d2,
Diaph2, Hspa4l, Znhit1, Slc60a2b, A930004D18Rik, Smad4, Zfp94, Tmem106b, Midn, Nubp2, Dennd5b, Asxl1, Pitpnc1, Eef1akmt1, Srpra, Dcaf10, Slc9a5, Wdfy3, Lpgat1, Hmgn3, Kif22, Map4k2, Cep63, Tmpo, Wdr35,
Pkp1, Klhl18, Mars2, Areg, Hif1an, Ppm1k, Lipt2, Trmt112, Narf, Ube2m, Ncapg, Rnaseh2a, Pkn2, Hmgn1, Phlpp1, Tbc1d14, Brme1, U2af2, Myadm, Insl6, Fam151b, Romo1, Uggt1, Ca5b, Nlgn2,
Hsd17b8, Rps6ka2, Ctdsp1, Zfp334, Tmem50b, Zscan21, Pea15a, Aarsd1, Lmbrd2, Pitpna, Glud1, Kcnk12, Syncrip, Arpin, Tdrkh, Gstm1, Anapc5, Ptma, Gopc, Rdx, Phkb, Gm21974, Wdfy2, Naa50, Cebpa,
Ubxn11, Rab33b, Rab35, Klhl9, Nbeal2, Neurl4, Slc17a5, Sh3d19, Mfsd2a, Dennd10, Ints3, Ormdl2, Capns1, Txndc16, Txlna, Tecpr1, Mdfic, Ssna1, Castor2, Metap1, Ptch1, Mtch1, Kdm6a, Cxadr, Dolk,
Snrnp25, Megf9, Mrtfa, Phb1, Ak6, Osgep, Mplkip, Tle3, Mthfd2l, Dph1, Ccng2, Nub1, Cdc37l1, Smim26, Dgat2, Hsf4, Pcnx3, Nme7, Eci1, Med15, Bop1, Dnajb2, Gcsh, Tmx1, Cdk2,
Gm20708, Atg10, Mylip, Atrnl1, Pdf, Rap2c, Polh, Uchl5, Ptpra, Eef2k, Ube2f, Taf3, Pofut2, Rexo5, Anapc1, Slc38a7, Ube2z, Large2, Dgcr8, Golph3, Rab14, Camsap2, Zfyve16, Wdr4, Bicd2,
Lyrm7, Wdr59, Htatip2, Man1a, Atxn7l2, Ctso, Dock4, Dusp7, Slc7a6, Nufip1, Smcr8, Fzd7, Mbd2, Smg9, Svop, Ewsr1, Bckdhb, Trappc2, Dnttip1, Flrt3, Bora, Nit2, Wdfy1, Nln, Lysmd4,
Naaa, Fam227b, Pcdh9, Atp5f1a, Bzw2, Myc, Cul4a, Cby1, Pygb, Fchsd1, Picalm, Ppcdc, Ddx54, Lonp1, Eefsec, Hook2, Ddx11, Lats1, Jun, Tcim, Khnyn, Afg2a, Srsf6, Sav1, B3galt4,
Anxa5, Kctd1, Sec24d, Vopp1, Oxsr1, Sfpq, Bzw1, Arpc4, Yipf6, Notum, Slc30a5, Atxn7, Efhd2, Ints9, Thumpd1, Cd248, Fkbp15, Zc3h10, Zfp217, Tesk1, Nudt14, Klhdc3, Eif4enif1, Uqcr10, Spg21,
Hspe1, Fbxw7, C1qtnf12, Ern1, Sugct, Gpc1, Crem, Hacl1, Zfp322a, Klf9, Antxr2, Cct5, Nrep, Fech, Slc71a2, Mcts2, Ska1, Gspt2, Ubqln4, Cdc42bpb, E2f1, Marchf4, Scamp4, Mpi, Lamtor5,
Mrpl40, Spg11, Arap1, Snx27, Gatad1, Ftsj3, Pias2, Ikbip, Sptan1, Bpgm, Arih1, Flrt2, Plod3, Szrd1, Map1lc3a, Plxna3, Atosb, Faap24, Chac1, Cox10, Arv1, Rps12, Dram2, Kif13b, Aebp1,
Arf6, Slc25a13, N4bp1, Tigar, C1ql1, Mpz, Lef1, Eif2ak3, Cdc16, Dido1, Ntn4, Spata6l, Prepl, Eif4e2, Zswim7, Alkbh3, Dusp4, Pnp, Fam98c, Xrcc6, Pard3, Tk1, Babam2, Stard6, Fam53c,
Zbtb9, Kmt5c, Kat7, Lclat1, Tspan5, Emp1, Pdik1l, Tmeff2, App, Chmp2a, Lrrc8a, Bahcc1, Hdac6, Slc22a5, Klf7, Nudt9, Ubac1, Rnd3, Ndufaf6, Isoc2a, Qki, Skic2, 5730507C01Rik, Traip, Kif2a,
Mat2a, Bloc1s3, Trappc8, Nupr2, Prep, Adss2, Elmod2, Syvn1, Ahctf1, Mdh2, Slc2a8, Serpini1, Pon3, Ptges2, Mfsd12, Polr3e, Sos1, Card19, Cpap, Aasdhppt, Crip2, Cyb5a, Arnt2, Fbxo7, Polr3a,
Pcbd2, Reep5, Trim37, Vegfb, Helz2, Abhd2, Rad51, Kctd6, Pdgfc, Nkiras2, Ttc14, Siva1, Ipo5, Sdccag8, Crnkl1, E030030I06Rik, Champ1, Twsg1, Pold1, Plcb1, Hs6st1, Gfra1, Ube2v2, Ubash3b, Ctu2,
Ccdc57, Tgfbr3, Kras, Uqcc2, Rnf4, Slx4, Pts, Drosha, Vps29, Ptpn12, Mapre1, Manba, Pdcd6ip, Erp29, Mrpl19, Vat1, Oma1, Dcbld1, Ecpas, Eri1, Rfc2, Wbp11, P3h3, Plekhh1, Mbd5,
Inpp5e, Srrm2, Klhl20, Dzank1, Serinc5, Zfp956, Cfap57, Gpatch4, Trim65, Nudt1, Topors, Srebf1, Derl2, Txnl1, Rnf217, Ankef1, Morn1, Pip4p1, Ten1, Exo1, Septin11, Paip2, Ezh1, Wdr41, Cebpzos,
Htra2, Ergic1, Ccdc9, Eif4g1, Tnip1, Pphln1, Atf7ip, Cnot3, Rassf1, Gpank1, Ddx39b, Mettl5, Rangap1, Smad5, Cdkl3, Zfp7, Bbx, Acadsb, Prorp, Ksr1, Dlgap1, Sema5a, Tubgcp5, Rbmxl1, Gm9922,
Usp4, Trim62, Usp20, Atraid, Dhx40, Slc26a11, Dclre1c, Hadh, Plpp1, Atp8b2, Ubr3, Tcta, Frg2f1, D630045J12Rik, Hid1, Adra1d, Mecr, Pdcd7, Spsb2, Zfp146, Spr, F3, Nifk, Rtraf, Cetn3,
Tbc1d1, Dusp19, Akap8, Rc3h2, Xpot, Rilp, Acp2, Gan, Fars2, Atp1a1, Adsl, Pacsin3, Mon1b, Ccar2, Exosc2, Dock1, Card10, Dab2ip, Rock2, Lyar, Adgrl2, Med27, Map3k3, Hpf1, Fancf,
Echdc2, Camkk2, Taf1b, Gstcd, Cluh, Sumf2, Gadd45a, Qpctl, Hexim2, Nsd2, Pcnt, Tmem263, 2310009B15Rik, Msmo1, Prkca, Bad, Mast2, Gm3625, Gm28036, Uqcrc1, Aurka, Dnmt1, Ice1, Nudt4, Vdac3,
Coil, Mrpl44, Yod1, Gsto2, Park7, Zfp579, Mdp1, Tyw1, Ntmt1, Vash1, Rsrc2, Samtor, Specc1, Trappc13, Flot1, Cetn2, Wwp1, Rnf24, Cnot9, Ap5z1, Utp4, Vcf2, Cdc34, Zfp612, Rbm33,
Zfp516, Slc20a1, Gpr180, Mien1, Zfp26, Lin7c, Hinfp, Eml4, Ube2d2a, Edc3, Psmc5, Ap3b1, Atg3, Wdr53, Rps6kb1, Mfhas1, Ankrd46, Orc3, Tmf1, Prkar2b, Lmln, Pet100, Pnisr, Nucks1, Samd14,
Flcn, Pank1, Zmym4, Nufip2, Bicdl1, Fbxo5, Elovl1, Adamts9, Ints8, Rabggta, Tmem120a, Piezo1, Phactr4, Ptbp1, Kctd18, Plagl2, Rrm2, Sdc4, Obi1, Serinc3, Sntb2, Rad18, Actr1b, Plcb3, Kctd10,
Slc72a1, Mpv17l2, Drap1, Plekhg5, Lgr4, Wdr37, Ttc41, Umps, Cldn12, Mrps35, Cog4, Cdkn2aip, Scfd1, Lypla1, Ubfd1, Cnot6, Riok1, Zfp961, Ap4m1, Sri, Fryl, Fkbp3, Gtf2ird2, Mybl2, Gnpnat1,
Zfp667, Aqp1, Tnpo3, Cdk19, Tmem256, Upf2, Tollip, Ifitm10, Elmo3, Rps2, Slc1a5, Cdc42ep3, Ubxn2b, Rem2, Ctsl, Cdca2, Hhex, Ddit3, Ppp1cb, Luc7l3, Scrib, Ppp2r5e, Hnrnph2, Cdc42ep1, Reep3,
Abcf2, Ncdn, Aspscr1, Ampd2, Pex16, Otud4, Srgap3, Mvp, Ankrd26, Map4k4, Esyt1, Strn3, Bloc1s5, Lonp2, Cog2, Gmpr, Hnrnpa1, Sdf2, Pex7, Pcbp2, Pogk, Herc4, Shoc2, Mrpl49, Plpp2,
Zfp239, Tatdn2, Fbxw11, Srm, Irak2, Ilkap, Cib2, Psmd5, Hint1, Jmjd1c, Otud3, Nsun5, Atg13, Smarcal1, Mafk, Rbm4b, Clasp1, Rbfox2, Chid1, H1f3, Shroom2, AI987944, Timeless, Ube2n, Yeats4,
Adcy3, Psap, Sec23b, Edem2, Erp44, Fbxo48, Zfp236, Acad12, Mrpl51, Atic, Usp14, Eif3g, Paip1, Chpf2, Cul7, Slc66a1, Akirin1, Ddx24, Urgcp, Bmi1, Cnot7, Lrsam1, Fndc4, Rnf128, Kmt2e,
Ggta1, Osbp, Eno4, Zfp84, Zbtb7a, Higd1a, Wdr6, Trib3, Etnk1, Uso1, Ints5, Zfand2b, Blvra, Dhps, B3galt6, Trappc3, Cnksr3, Rpa1, Pard6a, Tmem161b, Spryd4, Rnf167, Vamp3, Gm29394, Acox1,
Zfp652, Rmnd1, Cav2, H2ac15, Atg2a, Pnpla8, Shpk, Rhbdd2, Nipa2, Nlk, Rrp15, Sub1, Cep95, Chtf18, Ndufa11, Zfp329, Ccnj, BC106179, Vps52, Dcph1, Gpd1l, Adamts1, Spart, Agl, Qdpr,
Cdk2ap1, Cox5b, Six1, Cd164, Gltp, Pdrg1, Ddt, Aunip, Psmb5, Zbtb12, Mrps31, E2f7, Adam11, Riox2, Acsl1, Slc2a1, Hnrnpr, Gm37988, Glo1, Sema4c, Ppp1r15a, Xpr1, Itpkb, Fhl2, Usp18,
Gm9949, Usp28, Fbxw8, Ptgr1, Ndufaf3, Ufl1, Ero1b, Polrmt, Snrnp40, Rfxank, Serpinb6a, Nrtn, Zfand4, Zfp935, Tcf3, Tmed1, Lysmd2, Myo1d, Akap1, Heg1, Mtmr9, Eef1akmt4, Lipt1, Tubd1, Zscan22,
Ndufa2, Xiap, Cntrl, Slc61a1, Wtap, Rab22a, Swi5, Fbxo3, Crebzf, Gpcpd1, Gdpd1, Tmem167, Elp5, Zswim6, Ppm1f, Cdca7, Hnrnpll, Angel1, Gramd2b, Cdip1, Rapgef2, Slc29a3, Kdm5c, Zfp160, Cept1,
Arhgef9, Blmh, Fam120c, Arl6ip1, Trim17, Gprc5a, Dnajc5, Ttc5, Casc3, Eif2b1, Chchd2, Csrnp2, Bag2, Timm50, Ktn1, Spred3, Ep300, Slc36a4, Tent2, Vps51, Miip, Rpl41, C8g, Dpp9, Tmem97,
Cpe, Cenps, Ier5, Ado, Zfp697, Slc25a39, Nfib, Nudt18, Ltbr, Hdgfl3, Ppm1g, Soat1, Phospho2, Marcks, Fgf11, Csnk2a1, Vmn1r4, Cpne1, Rpl15, Brwd1, Thnsl1, Gxylt2, Septin6, Sec61b, Kansl2,
Scx, Nhp2, Ice2, Cenpa, 6430550D23Rik, Ccdc174, Tamm41, Drg1, Pnrc1, Ppie, Emc7, Srrm1, Chek2, Slc16a1, Rpl13a, Rpf1, Myo1e, Alkbh2, Dnaaf1, Rras, Rusc2, Tbck, Stard13, Lgals3bp, Nsmaf,
Ciao3, Eif4ebp1, Ndc80, Ermp1, Nr2f1, Snx3, Ift46, Snu13, Bcl2l13, Fkbp11, Lrig1, Fhip1b, Bcap29, Slc16a3, Rpl11, Alkbh1, Pcmt1, Tmem260, Cct2, Plcg1, Atp13a3, Ptprj, Psmd4, Rabl2, Kif16b,
Pip4k2a, Yipf4, Bbs9, Prim1, Myo9b, Sirpa, Hdac5, Zfp58, Leprot, Lhfpl2, Mtpap, Tpra1, Capzb, Dtwd2, Nrf1, Ythdf2, Aurkaip1, Cnppd1, Zfp768, Ufd1, Acot1, Atn1, Pmpcb, Serpine1, Atp5mc2,
Tinagl1, Ulk2, Lrrc40, Stard4, Hacd3, Smn1, Khdrbs1, Pgf, Scyl2, Rorb, Sft2d1, Kidins220, Fnbp1, Adamts4, Suclg2, Spcs2, Dr1, Ncbp1, Npm1, Rps24, Klhdc2, Bod1, A330017A19Rik, Trim24, Pradc1,
Rerg, Zfp850, Fam131a, Brd9, Lypla2, Copb1, Mnt, Tmem158, Coq2, Cnep1r1, Hdhd3, Pms2, Rpl35, Tmem177, Kdm4b, Mrps7, Sgpp1, Mast4, Maco1, Pdhx, Uba52, Snx21, Rnf115, A930033H14Rik, Rpl23a,
Mtres1, Bckdk, Cdr2, Zfp446, Hexa, Usp6nl, Per3, Parp9, Aif1l, Bod1l, Itga2b, Sppl3, Cand2, Zfp81, Naa25, Syngr4, Ralgapb, Calm1, Fh1, Clptm1l, Wtip, Retreg1, Nedd4, Idh3g, Sdhaf2,
Ndufaf5, Prdm2, Cenpc1, Cmtm6, Foxp4, Ash2l, Cbll1, Golga2, Etfb, Hk1, Gabarapl2, Uspl1, Iqck, Zmynd19, Pgd, Acadl, Atp6v1c1, Dhx32, Lnpk, Atp6v1a, Dhrs7, Lcorl, Sec14l2, Ppp1r12b, Btbd2,
Cep290, Atg7, Abraxas1, Utp3, Mlh3, Arc, Vps53, Cspp1, Ctnna1, Khk, Rnf149, Dus2, Paip2b, Acd, Uba1, Apba3, Egln3, Mpzl1, Rxylt1, Arhgap23, Nhlrc2, Ccdc43, Slc5a6, Msh5, Naglu,
Stat3, Dtx4, Eif4e3, Eloa, Tpbg, Mrpl33, Ist1, Ptgs2, Atp6v0c, Mrps12, Mfge8, Hsd17b4, Bach1, Marchf7, Llgl2, Aasdh, Dtx3, Coa5, Nagpa, E130208F15Rik, Iqank1, Ube3c, Comt, Polg, Slmap,
Ikbkg, Cct4, Pmm2, Limd1, Gnpda2, Gipc1, Slain2, U2af1, Pgp, Eif3e, Agrn, Arfrp1, Terf2, Lsm2, Phldb2, Xndc1, Znhit2, Stard5, Ankrd24, Gpn2, Uchl3, Zfp451, Mcoln1, Adam9, Git1,
Eid1, Aph1b, Tbp, Commd6, Cpeb2, Gpn3, Pcdh17, Primpol, Cox18, Faah, Zdhhc6, Nek4, Wdr77, Cnot8, Mak16, Ppp1r15b, Rbm15, Kdelr3, Adamtsl3, Nipsnap3b, Setd1a, Rtkn2, Zfp825, Rpl10, Dnali1,
Hsp90aa1, H2ac12, Abhd5, Rbmx, Morc4, Mib1, Tuba1a, Strip2, Thoc2, Ddx46, Ranbp6, Ripor1, Dlg1, Malt1, St6gal1, Itsn1, Prpf8, Lrch1, Zbtb8os, Trdmt1, Syne2, Spink10, Fis1, Myorg, Aimp1,
Zdhhc7, Coq7, Trnt1, Tent4a, Rdh10, Kiss1r, Anln, Rilpl1, Ifngr2, Htatsf1, Pdk2, Sirt4, Gnb1, Sipa1l1, Vrk1, Slc4a4, Grm2, Sbno2, Cpeb3, Mthfsd, Ccnb2, Kcnk5, Atp23, Tmcc3, Bscl2,
Zbtb44, Rpl36a, Pptc7, Mboat7, Dlx1, Tor2a, Rmi1, Ankle2, Prkag1, Ube2a, Tbc1d12, Tm2d2, Hdlbp, Trmt2b, Tcof1, Qtrt2, Mrs2, Zwint, Scaf11, Rnf111, Cped1, Rif1, Nrg2, Dcaf7, Uaca,
Trub2, Pbdc1, Psmd8, Trpm8, Pus7l, Hprt1, Sod1, Fndc3a, Pom121, Nmt2, Eif5b, Napa, Abl1, Ehbp1l1, Inca1, Zfp688, Pih1d1, Dgkz, Fermt2, Psmd3, Tom1l2, Qser1, Acat1, Crtc3, Abcc1,
Pls3, Ldhd, Lias, Npr3, Pikfyve, Stoml2, Nktr, Mysm1, Frg1, Nsa2, Ccdc25, Pdk1, H2-T22, Rab34, Trabd, Znfx1, Tspyl2, Fhl4, Zfp788, Pik3r4, Mrps27, Gys1, Sumo3, Hdhd5, Lima1,
Kif2c, Odc1, Trim68, Zfp28, Cdc42ep4, Vps37a, Mis18a, Pafah1b2, Chst14, Slc50a1, Ovca2, Adi1, Ddx51, Lasp1, Ap3s2, Nr2c1, Znrf3, Nsun6, Lmo7, Ezr, Pus3, Pnn, Wee1, Hoxa7, Tmed9,
Mpv17l, Rpl34, Tbpl1, Psmc6, Slc25a25, Smyd3, Lap3, Rnf138, Acap3, Atp5mc1, Cacng3, Ptpre, Il4ra, Ciao2b, Mmp28, H1f2, Gpr155, Ssh3, Ints10, Dnajc24, Etv4, Foxa3, Zfp251, Drc8, Zfp709,
Gemin4, Mycn, Lzts2, Epm2aip1, Mrpl34, Lin28a, Adpgk, Nrbf2, Supt20, Ssmem1, Etv1, Rad51d, Ppp4r3a, Pycr3, Vma21, Irx1, Grk6, Taf5l, Mob1b, Fxr2, Ints13, Ppp1r18, Tmem65, Hmces, Rnf130,
Stk16, Adgrl3, Rpl4, Selenos, Dnm1, Hsp90ab1, Tmem106c, Zfp24, Rbm42, Aamp, Nfxl1, Ybx1, Tec, Cep170b, Galnt4, Rad51c, Ppat, Poll, Kdm3b, Rnf13, Mtus1, Tssk6, Traf6, Nrarp, Nacc1,
Cab39l, Rab3d, Mbd3, Gen1, Itfg1, Klf13, Ugdh, Bbs7, Tgfbi, Lcmt2, Rab5a, Txndc9, Ap1g2, Lrwd1, Reep4, Rac1, Zfp532, Lactb2, Pex11g, Stk32c, Fbxl5, Leng8, Lxn, Igsf3, Paf1,
Zfp60, Cfap52, Mtch2, Tcirg1, Rfx2, BC025920, Zfp462, Pmpca, Smg7, Pum3, Fuca1, St8sia4, Gtf3c6, Sec61a2, Stam2, Zcchc2, Ipo9, Oard1, Rpusd2, Fbh1, Tubb6, Dym, Hsp90b1, Sema6d, Afap1,
Zbtb21, Tm9sf4, Farp2, Mtfr2, Adgre5, Tmem231, Zfp39, Eif3c, Zfp664, Cenpe, Znrf2, Pdxk, Ppih, Eny2, Ufsp2, Rybp, Pak1ip1, Aen, H2-T10, Celf1, Cmtr2, Otulin, Tgif1, Arvcf, Zc3h12c,
Mapk14, Plk3, Gcdh, Snw1, Ang, Anapc4, Proser2, Smarca5, Pnpla2, Wdr55, Tango6, Xtbd1, Ints7, Shmt2, Ngly1, Scaf1, Arf4, Fance, Slc66a3, Nectin2, Magt1, Ids, Hsdl2, Rad23b, Elavl1,
Atp2b1, Abca3, Limk2, Cep162, Mrps6, Vasn, Ccdc71l, Sltm, Cenpf, Zfp93, Wdr46, Ago1, Cep295, Fbxo31, Ttll1, Sos2, Wwc2, Bmal2, Rp9, Rpf2, Uri1, Elmo2, Usp32, Dusp8, Dcakd,
Atat1, Swap70, Get1, Spata17, Tmem184c, Tlcd3a, Agps, Stk38l, Myo6, Ogfrl1, Calr, Tnfsf9, Vcl, Ahcyl2, Zdhhc12, Hyls1, Asrgl1, Socs5, Pkn3, Lamb1, Cyp20a1, Nup205, Spats2, Cc2d1a, Tfrc,
Nsf, Ccna2, Mrps11, Mpst, Dusp1, Amacr, Tpt1, Cep120, Mmp11, Htr5a, Mrps15, Cdkn3, Kank2, Rab11fip2, Cibar1, Slc4a7, Nfat5, Crot, Aldh2, Psd3, Hip1, Ank, Stx8, Eif3i, Esd,
Nptx1, Hspa1b, Setd6, Itga6, Tspyl1, Rdm1, Ptpn3, Galnt1, Trmt1, Suv39h2, Eif2ak4, Sec24b, Fbxl17, Tmem198, Fmr1, Pa2g4, Pigm, Hsph1, Smpd2, Bltp3b, Zbed3, Lrp1, Tdg, Ncs1, Arid5b,
Atp5f1b, Ptcd3, Mfsd1, Zgpat, Cd81, Ccnq, Vezf1, Mettl25b, Ptbp3, Ndufa12, Pomgnt2, Mtfr1l, Creld2, Zfp426, Rps15, Stx5a, Cilk1, Ctr9, Ptpn4, Tceal8, Ylpm1, Pcnx4, Fbxo4, Rsrp1, Clint1,
Gm21985, Zscan29, Kat2b, Pole4, Nae1, Gins4, Fbxw2, Il1rap, Xpo6, Per1, Chmp6, Gtf2h5, Becn1, Lrrc41, Cdc42bpa, Tcea2, Arpc5, Rnf126, Macir, Tmem219, Dcaf8, Mindy1, Plekhm3, Nfkbie, Natd1,
Kif1c, Zfp276, Sema4b, Dennd1a, Trim16, Ddx23, Pigp, Gpatch3, Tbc1d9b, Elob, Arhgef11, Gcfc2, Fat1, Pex13, Cpne8, Eif4e, Strap, Ing1, Ddx25, Psip1, Bcas2, Rmc1, Mrpl9, Tril, Bcl2,
Slc25a10, Rab3gap1, Arhgap10, Dnaja1, Zfp1006, Kansl3, 6430548M08Rik, Npc2, Fhip2a, Exosc7, Bcl7a, Tlcd1, C1galt1, Cdk14, Gfer, Bsdc1, Immp2l, Polr2m, Dock6, Ppp5c, Mospd2, Cnn3, Nefm, Zfp287, Tctn3,
Leprotl1, Fkbp5, Lratd1, Cd320, Mogs, Osbpl5, Panx1, Tmbim1, Aplp2, Porcn, Mipep, Hlx, Pkm, Pax6, Eef1a1, Mrpl13, Rbck1, Gtse1, Klhl15, Tmem220, Cdc25a, Elk1, Chac2, Lsp1, Gpam,
Jade2, Stk3, Lin37, Fxn, Fbxw5, Bmp2k, Tpcn1, Pgrmc1, Sh2b3, Ddb2, Appl2, Trim46, Unc13a, Nim1k, Hdhd2, Dlgap4, Dcun1d3, Ivns1abp, Herc6, Prxl2a, Tbc1d25, Rgl1, Ppfibp1, Ckap2l, Luc7l2,
Pias1, Tes, Snapc5, Phtf1, Zfp180, Rnaseh1, Atf4, Skic8, Fbxo34, G6pdx, Lysmd3, Yap1, Rnf44, Adprs, Golga1, Cgref1, Pde6d, Copb2, Mnat1, Syf2, 4931422A03Rik, Zfp710, Pdlim7, Tdrd7, Erc1,
Slc9a1, Traf5, Tmem80, Sbds, Vwc2l, Tmco1, Btaf1, Csde1, Mboat2, Nom1, Nuak1, Zfyve27, Erlec1, Fignl1, Aagab, Ncapd2, Tamalin, Arpc3, Psen2, Zfp202, Lig1, Alg10, Rnf10, Nfic, E2f8,
Btbd6, Nyap1, Dazap1, Exosc1, Rab32, Oip5, Tmem39b, Coro1b, Tmem147, Ddx1, Mmp15, Tmem200b, Ran, Pla2g4a, Lgals8, Epn1, Brsk1, Socs6, Jcad, Phka1, Pxdn, Filip1l, Wnt11, Spred1, Ostf1,
Atf6, Nt5c3, Atxn7l3b, Rgs9bp, Kdm1a, Krt8, Anks3, Arf1, Spc25, Dhx16, Pkmyt1, Lyrm9, Fam133b, Plet1, Timm29, Dlg3, Tln1, Ints2, Toe1, Kdm5b, Satb2, Zfp672, Thyn1, Vkorc1l1, Tank,
Gpx4, Mtf2, Ppp2r1b, Slc25a5, Zswim1, Acad11, Nr1h3, Mtrr, Ccnyl1, Fv1, Snrpd2, Rlf, Ppp2r5b, B4galt2, Rab7, Cxxc5, Armcx4, Rpl32, Dnm2, Dlg5, Rit1, Atp2c1, Fkbp8, Pank3, Zup1,
Brd8, Tmem131l, Eif2b3, Vps13a, Sipa1, Klhdc8b, Tbca, Rfc5, Far1, Abca17, Cdc45, Cox15, Hspb1, Ehd2, Mprip, Slc25a1, Dbp, Marcksl1, Lmo4, Lpcat1, Tmem238, Msl3, Ly75, Raly, Chmp5,
Fgfr2, Suz12, Cbx2, Cdk17, Tmc6, Hsd17b7, Slf2, Zdhhc5, Vbp1, Nup58, Dazap2, Wdr1, Rad1, Rsph3a, Acadm, Cbx4, Snapc1, Rbm17, Bphl, Smpd1, Ebf1, Pigk, Urb2, Fzd9, Fam53b,
Them4, Lrrk2, Pan3, Pheta1, Ptpn23, Zfp617, Cks1b, Kmt2a, Exoc7, Atg4b, Sharpin, Arnt, Iqcc, Fanca, Adprh, Hspa9, Lrch4, Dyrk2, Ankrd12, Fsd1l, Rnf185, Klf10, Cdca4, Tspo, Tsc22d4,
Mical2, Tbc1d10a, Traf2, Ube2d1, Sh3bgrl3, Stk11, Rab7b, Gck, Itgb5, Pfkp, Erfe, Exog, Dnajc19, Taf15, Rchy1, Mrpl45, Slc25a17, Vmac, Afmid, Sc5d, Tmem18, Carmil1, Mau2, Sptbn1, Mmachc,
Rpp25l, Golm1, Gtf3c2, Nsun2, Phtf2, Rprd2, Zfas1, Selenok, Chst2, Spata6, Cdk13, Chtf8, Gtpbp2, Nfkb1, Hemk2, Smad2, Rmi2, Eif4a2, Ociad1, Orc2, Tbc1d23, Hmga1, Nfatc3, Epn2, Prn,
2410002F23Rik, Ube2ql1, Tmem170b, Rsl1d1, Ube3b, Lck, Rab5c, Ttc1, Rundc1, Aktip, Cmtm3, Noc4l, St6galnac4, Dmac2l, Nup54, Vipas39

Transcription factor: Snai1 (snail family zinc finger 1)
